Organism: Canis lupus familiaris
Source: Gene Ontology annotations
Aspect: biological process
Evidence codes: IEA electronic annotation

Genes annotated directly (2):
- SPI1 (Spi-1 proto-oncogene): involved in, IEA
- TAF7 (TATA-box binding protein associated factor 7): involved in, IEA

GO term: negative regulation of MHC class II biosynthetic process
Any process that stops, prevents, or reduces the frequency, rate or extent of the chemical reactions and pathways resulting in the formation of MHC class II.
Identifier: GO:0045347
Synonyms: down regulation of MHC class II biosynthetic process; down-regulation of MHC class II biosynthetic process; downregulation of MHC class II biosynthetic process; negative regulation of major histocompatibility complex class II biosynthesis; negative regulation of major histocompatibility complex class II biosynthetic process; negative regulation of MHC class II anabolism
Parent terms: is a negative regulation of macromolecule biosynthetic process; is a regulation of MHC class II biosynthetic process
Regulates: negatively regulates MHC class II biosynthetic process
